Gene set: PMC5894988-pone.0194098.s003.xlsx-UK10K AR-Gene AR
Species: Homo sapiens
Database: Enrichr library Rummagene transcription factors
Study: PMC5894988
Set type: gene sets mined from supplementary tables of open-access papers
Resource: https://rummagene.com/

Genes (30):
- ATM (ATM serine/threonine kinase)
- BLM (BLM RecQ like helicase)
- BRIP1 (BRCA1 interacting DNA helicase 1)
- DDB2 (damage specific DNA binding protein 2)
- ERCC1 (ERCC excision repair 1, endonuclease non-catalytic subunit)
- ERCC2 (ERCC excision repair 2, TFIIH core complex helicase subunit)
- ERCC3 (ERCC excision repair 3, TFIIH core complex helicase subunit)
- ERCC4 (ERCC excision repair 4, endonuclease catalytic subunit)
- ERCC5 (ERCC excision repair 5, endonuclease)
- FANCA (FA complementation group A)
- FANCC (FA complementation group C)
- FANCD2 (FA complementation group D2)
- FANCE (FA complementation group E)
- FANCF (FA complementation group F)
- FANCG (FA complementation group G)
- FANCI (FA complementation group I)
- FANCL (FA complementation group L)
- FANCM (FA complementation group M)
- MUTYH (mutY DNA glycosylase)
- NBN (nibrin)
- NHP2 (NHP2 ribonucleoprotein)
- NTHL1 (nth like DNA glycosylase 1)
- RAD51C (RAD51 paralog C)
- RECQL4 (RecQ like helicase 4)
- SH2B3 (SH2B adaptor protein 3)
- SLCO2A1 (solute carrier organic anion transporter family member 2A1)
- TERT (telomerase reverse transcriptase)
- WRN (WRN RecQ like helicase)
- XPA (XPA, DNA damage recognition and repair factor)
- XPC (XPC complex subunit, DNA damage recognition and repair factor)
